Organism: Rattus norvegicus
Source: Alliance of Genome Resources disease annotations
Evidence codes: IEA electronic annotation

Associated genes (1):
- Cyp24a1 (cytochrome P450, family 24, subfamily a, polypeptide 1): implicated via orthology, IEA based on CYP24A1 (Hsa)

Disease: infantile hypercalcemia 1
A hypercalcemia that has material basis in homozygous or compound heterozygous mutation in the CYP24A1 gene on chromosome 20q13.
Identifier: DOID:0061136
Synonyms: HCINF1; Idiopathic Hypercalcemia of Infancy
Parent terms: is a autosomal recessive disease; is a inherited metabolic disorder; is a Infantile Hypercalcemia
